Adult onset asthma
Homo sapiens, DisGeNET, all sources

UMLS: C0741260
Class: Disease or Syndrome

Score 0.1 to 0.3 (29):
- MYRF (myelin regulatory factor)
- TMEM258 (transmembrane protein 258)
- RUNX1 (RUNX family transcription factor 1)
- CD247 (CD247 molecule)
- GATA3 (GATA binding protein 3)
- GLB1 (galactosidase beta 1)
- HLA-B (major histocompatibility complex, class I, B)
- HLA-DQA1 (major histocompatibility complex, class II, DQ alpha 1)
- IL2RA (interleukin 2 receptor subunit alpha)
- IL4R (interleukin 4 receptor)
- SMAD3 (SMAD family member 3)
- PTPRC (protein tyrosine phosphatase receptor type C)
- RAB5B (RAB5B, member RAS oncogene family)
- RORA (RAR related orphan receptor A)
- STAT6 (signal transducer and activator of transcription 6)
- TFRC (transferrin receptor)
- TSPAN8 (tetraspanin 8)
- TRIM26 (tripartite motif containing 26)
- IL18R1 (interleukin 18 receptor 1)
- IL33R (interleukin 33 receptor)
- FADS2 (fatty acid desaturase 2)
- CLEC16A (C-type lectin domain containing 16A)
- HDAC7 (histone deacetylase 7)
- COG6 (component of oligomeric golgi complex 6)
- BACH2 (BACH transcriptional regulator 2)
- NDFIP1 (Nedd4 family interacting protein 1)
- TSLP (thymic stromal lymphopoietin)
- CARINH (colitis associated IRF1 antisense regulator of intestinal homeostasis)
- D2HGDH (D-2-hydroxyglutarate dehydrogenase)

Score below 0.1, mostly text-mined (19):
- IL6 (interleukin 6)
- ADRB2 (adrenoceptor beta 2)
- CAT (catalase)
- CHI3L1 (chitinase 3 like 1)
- F3 (coagulation factor III, tissue factor)
- HLA-DPB1 (major histocompatibility complex, class II, DP beta 1)
- IL1B (interleukin 1 beta)
- IL4 (interleukin 4)
- IL5 (interleukin 5)
- IL13 (interleukin 13)
- IL17A (interleukin 17A)
- TLR4 (toll like receptor 4)
- SCGB1A1 (secretoglobin family 1A member 1)
- IRAK3 (interleukin 1 receptor associated kinase 3)
- IKZF3 (IKAROS family zinc finger 3)
- ORMDL3 (ORMDL sphingolipid biosynthesis regulator 3)
- NLRP3 (NLR family pyrin domain containing 3)
- ZPBP2 (zona pellucida binding protein 2)
- CDHR3 (cadherin related family member 3)
